# GOBP_NEGATIVE_REGULATION_OF_OXIDOREDUCTASE_ACTIVITY

Organism: Mus musculus
Source: MSigDB 2026.2.Mm, GO biological process

negative regulation of oxidoreductase activity

Members (14):
- Arg2 (arginase type II)
- Nosip (nitric oxide synthase interacting protein)
- Cav3 (caveolin 3)
- Mt3 (metallothionein 3)
- Gla (galactosidase, alpha)
- Prdx5 (peroxiredoxin 5)
- Cnr2 (cannabinoid receptor 2)
- Oxa1l (oxidase assembly 1-like)
- Nostrin (nitric oxide synthase trafficker)
- Cav1 (caveolin 1, caveolae protein)
- Cnr1 (cannabinoid receptor 1)
- Slc4a1 (solute carrier family 4 (anion exchanger), member 1)
- Gsk3b (glycogen synthase kinase 3 beta)
- Gzma (granzyme A)

Exact source: GO:0051354
